Organism: Mus musculus
Source: Mouse Genome Informatics, Mammalian Phenotype annotations of single-gene genotypes

Genes whose perturbation gives this phenotype (6):
- Arb2a (ARB2 cotranscriptional regulator A): Arb2a<Tg(Tyr)TpNpin>/Arb2a<Tg(Tyr)TpNpin> PMID:29311329
- Chrd (chordin): Chrd<tm1Emdr>/Chrd<tm1Emdr> PMID:12810603
- Lamb3 (laminin, beta 3): Lamb3<IAP>/Lamb3<IAP> PMID:9271670
- Nkx2-3 (NK2 homeobox 3): Nkx2-3<tm1Rph>/Nkx2-3<tm1Rph> PMID:12141427
- Pgap1 (post-GPI attachment to proteins 1): Pgap1<oto>/Pgap1<oto> PMID:10529425
- Twsg1 (twisted gastrulation BMP signaling modulator 1): Twsg1<tm1.1Mboc>/Twsg1<tm1.1Mboc> PMID:15013800

Phenotype: abnormal oropharynx morphology
any structural anomaly of the portion of the pharynx that lies between the soft palate and the upper edge of the epiglottis
Identifier: MP:0002252
Parent terms: is a abnormal pharynx morphology
